Organism: Candida parapsilosis CDC317
Source: Gene Ontology annotations
Aspect: molecular function
Evidence codes: IEA electronic annotation

Genes annotated directly (1):
- CPAR2_200180 (anaphase promoting complex subunit 11): enables, IEA

GO term: cullin family protein binding
Binding to a member of the cullin family, hydrophobic proteins that act as scaffolds for ubiquitin ligases (E3).
Identifier: GO:0097602
Parent terms: is a protein binding
